Organism: Mus musculus (genes given as human orthologs)
Source: Harmonizome dataset MPO Gene-Phenotype Associations
Set type: phenotype
Association: gene-phenotype associations from phenotyping studies of knockout mice
Measurement: association by various assays depending on phenotype

Genes (7):
- SLC2A9 (solute carrier family 2 member 9)
- UMOD (uromodulin)
- MTSS1 (MTSS I-BAR domain containing 1)
- SLC12A1 (solute carrier family 12 member 1)
- SLC5A2 (solute carrier family 5 member 2)
- STK39 (serine/threonine kinase 39)
- SLC4A11 (solute carrier family 4 member 11)

Gene list: increased urine magnesium level
Link: http://www.informatics.jax.org/searches/Phat.cgi?id=MP:0011435
